Organism: Rattus norvegicus
Source: Gene Ontology annotations
Aspect: molecular function
Evidence codes: ISO sequence orthology

Genes annotated directly (2):
- Padi4: enables, ISO
- Padi2: enables, ISO

GO term: histone H3R26 arginine deiminase activity
Catalysis of the reaction: H2O + histone H3 L-arginyl (position 26)= histone H3 L-citrullyl (position 26) + NH4+, resulting in histone H3 citrullination at position 26.
Identifier: GO:0140798
Synonyms: H3-R26 citrullination; histone H3-R26 arginine deiminase activity; histone-arginine deiminase activity (H3-R26 specific)
Parent terms: is a histone H3 arginine deiminase activity
